# Rbfox2 (RNA binding protein, fox-1 homolog (C. elegans) 2)

Organism: Mus musculus
Source: ChIP-Atlas target genes
Method: ChIP-seq peaks within 1 kb of the transcription start site, averaged over public experiments; at most 1,000 genes are listed

Genes ranked by mean peak score (1000):
H2bc6, H1f4, H3f3b, H4c14, H4c3, Srsf7, Eapp, H2bc21, H2ac21, H2ac20, Ppp1r10, Mrps18b, H3c6, H3c15, H3c14, H2ac19, H2ac18, H3c13, H2bc18, H4c11, H1f3, H1f2, H4c4, Atf4, Rpl3,
Polg2, Mcl1, Ddx5, Cep95, Hnrnpa2b1, Cbx3, Hspa5, H3c7, H1f0, H4f16, Sfi1, H2bc9, Amdhd2, H2bc4, H2ac6, Eef1a1, Fth1, Actb, H3c3, Tex14, Gtf2b, Btg1, Eif1, Id3, Srsf2,
Mfsd11, Mat2a, Id1, Znfx1, Klf7, Hspa8, Ier3, Ubc, Ccn1, H4c18, Poldip3, H4c9, Ubb, H3c2, H4c8, Cxcl1, Srsf3, Fus, Gtf3c6, Egr1, Sp1, H1f5, H2bc12, H2ac12, H4c1,
Hsp90ab1, Rplp0, Sgk1, H2ax, Polr2a, Prdx1, Nfkbia, Chmp2a, Ccl2, Ccnl1, Zfp207, Zfand5, Calm2, Ddit4, Gls, Calr, Ppia, H4c12, Actg1, Vim, Klf6, Rps20, P4ha1, Tsc22d1, BC005537,
Sdc4, Pcif1, Ifrd1, Sumf2, Rps13, Nabp1, Tmem230, Amotl2, Hnrnpab, Pcna, Tuba1a, Ldha, Pdlim5, Cited2, H2bc15, H2ac15, S100a6, H4c17, Rsrp1, Csrnp2, Txnip, Junb, Pnrc1, Dnaja1, Ier2,
Errfi1, Gapdh, H3c1, Rbm39, H2bc1, H2ac1, Sspn, Ddx3x, H2ac4, Kmt2e, Tra2b, Uspl1, H3c8, Tubd1, Rps6kb1, Plk2, B2m, Sde2, Tmem179b, Slc20a1, Sparc, H3c11, Rpl22l1, Hjurp, A730008H23Rik,
H2bc22, H2ac22, Hsp90aa1, Slc38a2, Dynlt2a2, Dynlt2a3, Cxcl12, Zc3h6, AW549877, Dusp1, Sptan1, Zfp119b, H4c6, Stmp1, Hmgb2, H2bc11, H2ac11, Rps27rt, Rab13, Tuba1b, Taf1d, Bkgd, Washc4, H2bc8, H2ac8,
Tcte3, Gadd45a, Skp1, Ahnak, Ermardl2, Cox20, Eif4a1, Myh9, Ermard, H2bc13, H2ac13, Usp53, Mt1, Jpt1, Cltc, Vcl, Slbp, Zbtb11, Nsrp1, Dhx9, Zfp119a, Rpl21, Sub1, Rad23a, Rpl35a,
Iqcg, Hnrnpm, Cirbp, Ermardl1, H3c10, Mbnl1, Nufip2, Adprh, Arl6ip1, H2bc24, H2bc23, H2ac24, H2ac23, Tubb4b, Hmgcr, Taf13, Tuba1c, Cdc42, Coq9, Ciapin1, H2az1, Rps12, Hmox1, Zfp706, Puf60,
H2bc14, Setd5, Rdm1, Calm1, Pdss2, Csf1, G3bp1, Naca, Aff1, Tpt1, Tamalin, Oaz1, Ahcyl1, Topbp1, H3c4, Map2k2, H2bc3, Tob1, Resf1, Ccdc62, Mphosph9, Mtrfr, Tmpo, Amn1, Eif3a,
Cnbp, Pygo2, Tpm1, Rps4x, Aasdh, Cutc, Cox15, Wsb1, Myl12a, Tra2a, Pcbp2, Arf6, Slc25a3, Kansl2, Stmn1, Zbtb37, Ctnnb1, Atxn7l3b, Hspa9, Gpx1, Fam227b, Dtwd1, Insig1, Slc3a2, Fam53c,
Ccdc15, Rfc4, Rps27a, Clhc1, Zfp36l1, Cdk12, H4c2, Sp3, Hmgcs1, Zfp963, Ulk2, Pkm, Dnajb4, Scamp3, Pdlim7, Rps3a1, Serinc3, Fn1, Ets1, Atad2, H2-L, H2-D1, Ywhag, Rnpc3, Btg2,
Nfkbiz, Tob2, Mak16, Rtn3, Mterf1a, Srrm2, Hnrnph1, Pnp, Mbd3, Rplp2, Srsf1, Rps28, Ndufa7, Gadd45b, Flot1, Pih1d1, Aldh16a1, Trir, Orc5, Baiap2, Hexim2, Ssbp1, Rps3, Sra1, Cct8,
Rsrc2, Kntc1, Prpf3, Zfp866, Txnl1, Rpl5, Luc7l, Timp2, Eif4g2, Ndufc1, Asmt, Gpr19, Slc5a6, Golga1, Atraid, Bacc1, Tmem183a, Tatdn1, Ndufb9, Nfat5, H2ac25, Actr3, Ccn2, Pnrc2, Tubb2a,
Prmt7, Zfp62, Slc9a1, Rps2, Spg11, Hipk1, Fubp1, Ndel1, Spart, Arl15, Prpf38b, Sp2, Sec61a2, Zfp655, Gtf2h3, Eif2b1, Clk4, BC049762, Mtf2, S100a10, Rps23, Ptma, Taf2, Rtn4, Litaf,
Rps6, Tmsb10, Zzz3, Dnajb6, Kctd18, Herpud1, Rmi1, Khdc4, Hnrnpk, Ctsl, Tsg101, Sppl2a, Ints3, Dapk3, Lmna, Pigl, Ncor1, Matr3, Rab21, Sec62, Mapk1, Actn4, Dnajb14, Tmf1, Nsun6,
Hsd17b7, Arl5b, Zfp36l2, Anxa2, Ythdf3, Flna, Gm5617, Chka, Ctbs, Cfl1, Trim59, Slc25a4, Zfp959, Napepld, Rpsa, Ddx39b, Rpl37, Nop2, Rpl41, Pabpc1, Naa60, Eef2, Atp5mc2, Trmo, Ganab,
Drg1, Hnrnpf, Tusc2, Birc2, Nucleolin, Haus1, Arfgap1, Rars2, Orc3, Rab33b, Eif4b, Clic4, Mettl25, Ccdc59, P4hb, Dlc1, Fhl2, Drc8, Ankrd37, Naa16, H3f3a, Smg5, Serpinh1, Mmaa, Trpm7,
Chrac1, Urgcp, Cct4, Eci1, Osmr, Trmt44, Tmem209, Ssmem1, Osgep, Apex1, Snai2, Gfpt1, Zfc3h1, Thap2, Nrf1, Ptbp1, Hax1, Peli1, Usp21, Cdkn2b, Anapc10, Abce1, Rfesd, Prkar1a, Arf4,
Ttc9c, Sdha, Hnrnpul2, Ccdc127, Pmf1, Rpl17, Tmem39a, Rpl13, Kpnb1, Zc3h10, Rbm15, Hnrnpdl, Enoph1, Socs3, Ddah2, Atp5f1b, Arrdc2, Ttc41, Rfx3, Hsp90b1, Dennd6a, Sqstm1, Rpl23, Gtf2a2, Nxf1,
Gtf2a1, Oat, Rps10, Zc3h4, Pcnp, Anxa5, Ahctf1, 1810062G17Rik, Tgoln2, Tgoln1, Paip2, Gnai3, Cct2, Nars1, Mterf1b, Tmem175, Slx1b, Gak, Bola2, Bcl7b, Srsf6, Hnrnpa3, Kpna4, Selenot, Trap1,
Rnf10, Hif1a, Birc6, Zc3h15, Grcc10, Arih1, Serp1, Kat7, Eif2a, Rpl26, Chchd2, Gabpb2, Wbp4, Klf3, Elf1, Mylip, Top1, Nup50, Tomt, Rab18, Ptges3, Lamtor1, H2ac10, Lasp1, Cfap97,
Canx, Xpnpep3, St13, Epc1, Ssr3, Rpl10a, Crem, Npm1, Ier5l, Setdb2, Gm45935, Cab39l, Mfsd1, Arl8b, Rpl8, Rpl7a, Nedd4, Med22, Vps52, Rps18, Trim35, Dnajb1, Hint1, H2-K1, Cdkn1b,
Pbrm1, Gorasp2, Cacybp, Sar1a, Rps5, E4f1, Son, Prkag1, Gart, Pole4, Psph, Cct6a, Lgals3, Timp1, Trip4, Oard1, Nfya, Laptm4b, Cbx1, Atp7a, Ywhae, Ranbp2, Zbtb21, Herc4, Scd2,
Phtf1, Dguok, Cops7a, Alg1, Rpl15, Pdcd2, Nkiras1, Picalm, Bclaf1, Fam50a, Rpl14, Msh5, Pdia3, Catsper2, Atp5f1a, Zfp869, Tmsb4x, Appbp2, Wdr53, Fbxo45, Ccnt1, Sars1, Rpl9, Lias, Ep400,
Cdk5rap2, Myl12b, Zfp868, Taf15, Ube2s, Slx4ip, Mkks, Mrps23, Rpl27a, Ctdp1, Usp32, Klf10, Tpm4, Pfn1, Srp68, Ska2, Atp5mc3, Irf1, Cebpd, Ate1, Mrpl33, Atp6v1h, Anln, Matcap2, Aacs,
Slf2, Raf1, Ppp1r15a, Plekha4, Ppp4c, Gmps, Arl4d, Sf3b1, Gon4l, Ube2z, Rps8, Rpl12, Lrsam1, 1810009A15Rik, Rpl13a, Psmd12, Washc2, Psmd3, Tbc1d22a, Ier5, Rrn3, Arpc1a, Brd4, Slc16a1, Hnrnpa0,
Sgf29, Mmadhc, Atp1a1, Rbm3, Cd164, Vps16, Tbc1d5, Pced1a, Emc7, Sec61g, Cflar, Wdhd1, Thbs1, Socs4, Rps19, Sod1, Rpl27, Mknk2, Tor1aip2, Zfp148, Tnrc6c, Nfx1, Creld2, Alg12, Plekho2,
Med21, Rprd2, Impdh2, Tmco1, Gabpb1, Csde1, Mrfap1, Pitpnb, Ets2, Gadd45g, Hoxc8, Capza1, Rab5b, Pskh1, Exoc2, Rb1cc1, Rassf1, Ggnbp2, Snu13, Rps21, Rrm2b, Mrps21, Pabir1, Chtop, Senp5,
Nfyc, Ube2d3, Rnf146, Atxn2, Ppp2r2a, Nprl3, Caprin1, Tpp2, Ddb1, Utp14b, Acsl3, Pkd1, Etv3, Klhl24, Jtb, Zfp770, Sphk2, Secisbp2, Rpl18, Rnls, Tor1aip1, Eprs1, Ncoa4, Hmox2, Zfp219,
Notch2, Pank2, Sfpq, Tnks2, Ociad1, Psap, Srsf11, Sec31a, Phldb2, Ncstn, Copa, Pik3r3, Luc7l2, Inpp5k, Lbh, Aff4, Fam162a, Mix23, Mettl21a, Ldlr, Top2a, Nedd9, Anapc5, Prr11, Taok1,
Zfp638, Rbks, Ndufa6, Mapk1ip1l, Babam2, Lcmt2, Mapda, Mt2, Dynll1, Bcas2, Phf7, Bap1, Psmd7, Ccar1, Rpl18a, Pgrmc1, Aebp1, Malsu1, Wdr45b, Rnf115, Polr3c, Rgl1, Otud7b, Arpc5, Trmt1l,
Swt1, Arf1, Fosl2, Mtres1, Khdrbs1, Fasn, Brca2, Serinc1, Nt5dc1, Arhgdia, Iqcc, Ep300, Cers5, Rbsn, Hsph1, Stk17b, Trmt10a, Rraga, Mttp, Lims1, Akr1a1, Tut7, Srcap, Scrib, Pigg,
Lsm8, Selenof, Hs2st1, Cdkn2a, Lox, Kdm5a, Zfp212, Cpsf6, Cep295, Tasp1, Rps27l, Hspe1, Hspd1, Fads1, Wdr77, Atp5pb, Tubgcp5, Tiparp, Gatb, Elk4, Larp4, Acad12, Scrn3, Il6st, Cirsr,
Nup54, Phaf1, Cox7a2, Tbpl1, Mrpl17, Dusp11, Arcn1, Ppp3cb, Msmo1, Morc3, Fbxw2, Tmed9, Swap70, Ppp1r15b, Lnpk, Gm45927, Clk2, Nop58, Herc2, Zfp213, Ubald1, Usp31, Unk, Rplp1, Rpl19,
Rad50, Rapgef6, Uvssa, Preb, Rap1b, Prnp, Prn, Pex12, Arid5a, Hint3, Arrdc3, Stx12, Rack1, Tbc1d13, Gspt1, Zmat1, Usp8, Styxl1, Mdh2, Shld2, Hinfp, Glud1, Morf4l2, Ube2h, Raver1,
Ddx59, Creb1, Bcl2l13, Utp4, Tomm20, Derpc, Chtf8, Casc3, Pus10, Dbnl, Zbtb9, Bbs2, Zbtb17, Rpl29, Ufl1, Rpl32, Mgat1, Kin, Atp5f1c, Cep83, Calu, Orai3, Kbtbd2, Gatad2a, Gstp1,
Akap10, Rbm12, Nfe2l2, Gdi1, Cpne1, Pik3ca, Sec22b, Lsm14a, Dynlt1b, Csrp2, Zcchc7, Yeats4, Taf12, Pcbp1, Mff, Klhl9, Shisa5, Ppid, Arpc5l, Amd2, Amd1, Fam204a, Trp53inp1, Rps16, Lats2,
Gtpbp10, Asah1, Ankrd26, Gars1, Ywhaz, Them4, Rpl36a, Dars1, Xrcc4, Tmem167, Itgb1, Fam133b, Dnaja2, Tab1, Ssna1, Ppp1r2, Fam222b, Arpc2, Anapc2, Sugct, Mplkip, Atl3, Aldoa, Ddx17, Clptm1l,
Snrpa1, Pcf11, Tada3, Arpc4, Nup188, Dolk, Med17, Ano6, Rab7, Cnih4, Ugdh, Slc25a30, Cavin1, Tmtc4, Pcmt1, Mta2, Cisd2, Taf4, Sf3b4, Asb8, Romo1, Nfs1, Mtdh, Mief1, Zfp568
